# peptide YY receptor activity (GO:0001601)

Organism: Rattus norvegicus
Source: miEAA, GO Annotations indirect mature

microRNAs (1):
rno-miR-9a-5p
